Pathway: Biosynthesis of DHA-derived SPMs
Species: Rattus norvegicus
Database: Reactome, Enrichment Map gene sets
Identifier: R-RNO-9018677.1
Note: members projected from human orthologs

Genes (20):
Alox12 Alox15 Alox5 Cyp1a1 Cyp1a2 Cyp2c66 Cyp2d4 Cyp2e1 Cyp3a18 Cyp3a2 Cyp3a23-3a1 Cyp3a62 Cyp3a9 Ephx2 Gpx4 Gstm4 Hpgd Lta4h Ltc4s Ptgs2
